Organism: Homo sapiens
Source: Enrichr library Rummagene transcription factors
Set type: gene sets mined from supplementary tables of open-access papers
Resource: https://rummagene.com/

Genes (249):
CYP24A1, SERINC5, PDIA5, HS3ST2, MC1R, CDH11, LRRC4B, EDIL3, PISD, ANXA6, AHRR, PINK1, KCND1, SLC1A4, ERF, CRIM1, CALHM2, RHCG, BTBD17, RAP2B, MSMO1, TWIST1, FAM107B, ANPEP, FCHSD2,
ST6GAL1, CPNE7, SEMA3D, IDH2, LGR4, PARP14, TMSB10, MAPT, POC1B, OLFM2, PCSK9, ACTA2, GNAI2, RAB3B, MEX3A, TICRR, CLDN1, KCNE3, PTPRF, HAP1, LIMS2, KCNK3, L1CAM, JUP, SOX4,
DUSP26, IFITM2, LMO4, EGFL7, SCD, CARD11, CREB3L2, CDK14, ADCY5, CD79B, MOXD1, MARCKSL1, OAF, PDE4DIP, NR4A2, SLC2A13, BGN, TFAP2B, FGFR1, CRIP2, PTPN5, FBLIM1, KLHL13, SV2B, CAV1,
ABHD3, TG, HIP1R, SMPDL3B, GCH1, KCTD15, MAP7D1, GNB4, PCDHB5, SDK1, VEGFA, BOK, SAA2, ADGRA1, PLXDC2, NR2F2, LASP1, SEMA6A, GLIS2, PWWP2B, EIF4E3, SSBP3, SQLE, SAA1, TMEM200A,
TPTE, DDIT4, MIB1, AHSG, FDFT1, SHISAL1, DUSP6, HMGCS1, RHOB, RUBCNL, HR, FUCA1, SQSTM1, IFI44L, PLXND1, KLF6, SLITRK3, ETV5, SLC1A5, LSS, SOX18, ARHGEF40, RTN4R, MYBL1, PTGER4,
FOXK1, SLC16A3, PPP1R18, CD248, ADCY9, RAB31, TOX2, NIBAN2, BIN1, MAP7D2, TUBB3, TPTE2, KANK2, B3GNT5, AHNAK, SIDT2, TRIM2, RUNX3, CCT2, VGF, RYBP, SOAT2, CCK, APCDD1, YPEL5,
AJUBA, STK40, BNIP3, CORO1A, SH3PXD2A, TMC6, EVA1B, SLC44A2, SOX13, CNN2, FAS, DPEP1, OSTC, STAMBPL1, BCHE, TSHZ3, POLG, HYCC1, RARG, SERPINH1, RHOBTB3, FSCN1, LHFPL2, PADI2, EPHA2,
ZMIZ1, LY6E, TSPAN11, ATP2B4, IFITM3, CTSK, ALCAM, FZD8, TTYH3, RNF130, TEAD2, TSPAN9, CHST1, FBN2, GPD2, PCDH20, DBN1, GJA3, CCL2, KALRN, MID1IP1, BTG1, TFAP2A, PRKCB, TNNI3,
SIRPA, AP1S1, EBP, LSM10, PTPRK, SEMA5B, ARRB1, SOX11, PKHD1, MAP3K5, COL1A1, RALGPS2, CACNA1A, GNB2, AHDC1, PCDH7, SAMD14, NEU1, SP9, FLRT2, PROCR, SLC49A4, ANKRD29, TSPAN13, TUBA1A,
MDFI, TNS2, SH3GL3, GNG11, BASP1, KRT18, JUND, TAMALIN, INPP4B, ARHGDIB, NPTXR, KCTD10, RET, TRIB1, TMEM132B, ADAMTS4, NRP1, ATP1B3, SLC4A4, ARHGAP31, GNA12, SLC35F2, CLEC11A, INSIG1

Set: PMC9928584-41556 2022 1059 MOESM3 ESM.xlsx-Table 7-Supplementary Table 7 ETV6-repressed Genes Defined By dTAG At 24 Hours ETV6
Study: PMC9928584
